microRNA set: AL157871.2
Species: Homo sapiens
Database: miEAA, NPInter mature

microRNAs (10):
hsa-miR-10a-3p, hsa-miR-10b-3p, hsa-miR-149-3p, hsa-miR-193b-3p, hsa-miR-196b-3p, hsa-miR-219a-5p, hsa-miR-328-3p, hsa-miR-331-3p, hsa-miR-339-5p, hsa-miR-760
